Organism: Caenorhabditis elegans
Source: WormBase development annotations

Genes expressed at this stage: WBPaper00040986 (71):
- nhr-25 (Nuclear hormone receptor family member nhr-25)
- egl-27 (Egg-laying defective protein 27;GATA-type domain-containing protein)
- nhr-23 (Nuclear hormone receptor family member nhr-23)
- mnm-2 (Zinc finger protein mnm-2)
- rbm-26 (C3H1-type domain-containing protein;RRM domain-containing protein)
- ceh-16 (Homeobox protein engrailed-like ceh-16)
- nhr-171 (Nuclear receptor domain-containing protein)
- cep-1 (Transcription factor cep-1)
- cdc-5L (Cell division cycle 5-like protein)
- attf-4 (AT hook-containing protein attf-4)
- eor-1 (C2H2-type domain-containing protein;Zinc finger protein)
- ttx-3 (LIM/homeobox protein ttx-3)
- elt-1 (GATA-type domain-containing protein;Transcription factor elt-1)
- mab-5 (Homeobox protein mab-5)
- B0310.2 (C2H2-type domain-containing protein;Putative zinc finger protein B0310.2)
- ceh-6 (Homeobox protein ceh-6)
- moe-3 (CCCH-type zinc finger protein moe-3)
- nhr-49 (NR LBD domain-containing protein;Nuclear hormone receptor family member nhr-49)
- pha-4 (Defective pharyngeal development protein 4)
- madf-10 (MADF domain-containing protein)
- cnd-1 (Neurogenic differentiation factor 1)
- eef-1A.1 (Elongation factor 1-alpha)
- tps-2 (Alpha,alpha-trehalose-phosphate synthase;Trehalose-6-phosphate phosphatase C-terminal domain-containing protein)
- tlp-1 (Zinc finger protein tlp-1)
- lin-26 (Transcription factor lin-26)
- glp-1 (glp-1/Notch intracellular domain)
- nfyb-1 (Nuclear transcription factor Y subunit nfyb-1)
- dsl-1 (Delta-like protein dsl-1)
- dhhc-10 (Palmitoyltransferase)
- tbx-11 (Putative T-box protein 11)
- tbx-9 (T-box transcription factor tbx-9)
- ama-1 (DNA-directed RNA polymerase II subunit RPB1)
- pal-1 (Homeobox protein pal-1)
- ceh-21 (Homeobox protein ceh-21)
- die-1 (C2H2-type domain-containing protein)
- lin-11 (Protein lin-11)
- vab-7 (Homeobox protein vab-7)
- zip-8 (bZIP transcription factor 8)
- egl-5 (Homeobox protein egl-5)
- myrf-2 (Myelin regulatory factor homolog 2, N-terminal)
- R144.3 (C2H2-type domain-containing protein)
- elt-6 (Transcription factor elt-6)
- ceh-43 (Homeobox domain-containing protein;Homeobox protein ceh-43)
- C50F7.5 (Basic proline-rich protein)
- ges-1 (Gut esterase 1)
- unc-130 (Forkhead box protein unc-130)
- lin-32 (Protein lin-32)
- nhr-69 (Nuclear hormone receptor family member nhr-69)
- nhr-68 (NR LBD domain-containing protein;Nuclear hormone receptor family member nhr-68)
- fkh-4 (Forkhead box protein fkh-4)
- sup-37 (C2H2-type domain-containing protein)
- saeg-2 (Suppressor of activated egl-4 protein 2)
- mir-57 (ncRNA)
- rad-54.L2 (Helicase ARIP4;Helicase ATP-binding domain-containing protein)
- ceh-41 (Homeobox domain-containing protein)
- T22C8.3 (C2H2-type domain-containing protein)
- lsy-27 (Zinc finger protein lsy-27)
- sdz-28 (BTB domain-containing protein)
- alr-1 (Homeobox ARX homolog alr-1)
- ceh-32 (Homeobox protein ceh-32)
- F21D5.9 (C2H2-type domain-containing protein)
- F16B12.6 (DUF7747 domain-containing protein)
- pgp-3 (Multidrug resistance protein pgp-3)
- sma-9 (Transcription factor sma-9)
- lin-39 (Homeobox protein lin-39)
- C25D7.10 (TPT domain-containing protein)
- dpy-31 (Zinc metalloproteinase dpy-31)
- tbx-8 (T-box transcription factor tbx-8)
- gadr-1 (pseudo)
- swsn-7 (ARID domain-containing protein;SWI/SNF chromatin remodeling complex subunit swsn-7)
- pbrm-1 (Bromo domain-containing protein;HMG box domain-containing protein)

Life stage: 314 min post first-cleavage Ce
The time period encompassing the 314th minute post first cleavage at 20 Centigrade with respect to Sulston's lineage tree.
Identifier: WBls:0000425
Parent terms: is a occurrent; is a C. elegans life stage occurring during enclosing embryo; part of enclosing embryo Ce
